microRNA set: response to iron ion starvation (GO:1990641)
Species: Arabidopsis thaliana
Database: miEAA, GO Annotations indirect mature

microRNAs (1):
ath-miR408-3p
